positive regulation of cell growth (GO:0030307)
Rattus norvegicus, miEAA, GO Annotations indirect mature

microRNAs (13):
rno-let-7d-5p, rno-miR-1-3p, rno-miR-133a-5p, rno-miR-141-3p, rno-miR-15b-5p, rno-miR-16-5p, rno-miR-200a-3p, rno-miR-206-3p, rno-miR-26b-5p, rno-miR-290, rno-miR-320-3p, rno-miR-34a-5p, rno-miR-543-5p
